CBC751 (USP9X)
Homo sapiens, Harmonizome dataset NURSA Protein Complexes

Set type: protein complex
Association: protein-protein complex associations by identification of protein in complex recovered using IP-MS
Measurement: protein complex by immuno-precipitation followed by mass spectrometry

Genes (147):
CCT2, DDX17, WDR36, POLR1B, VARS1, PRKDC, PFKP, HSPB1, RIF1, DDIT4, EIF2S1, CNOT1, EIF4A2, RBM39, UBA52, TUBA1C, CDC5L, B3GLCT, CCT3, DDX39A, DNM2, SCAF4, HSPA8, AHNAK, USP39,
ETS2, RBM15, NPM1, CCT5, SNRNP200, HDLBP, IQGAP1, DDX5, NOLC1, GIGYF2, TBL3, SMC2, PFKM, ZHX3, NONO, RACGAP1, PTBP1, MDC1, NDRG1, RAD50, EEF1A2, EEF1B2, MKI67, HSP90AA1, HSPD1,
POLR1G, PCMTD1, EWSR1, RSF1, MATR3, TUBGCP2, TAF15, DDX23, HCFC1, DDX50, KIF23, HSP90AB1, HNRNPR, CKAP5, HNRNPK, RUVBL1, ANLN, DDX52, PARP1, TYMS, TRIP13, HSPA1L, HSPA1B, DCD, HSPA5,
KIFC1, CCT4, RFC2, FUS, ZSCAN31, U2AF1, TRIM28, HRNR, DHX15, DDX3Y, EFTUD2, TOP2B, FNBP4, MYH9, GTF2I, EEF1D, DSP, UBTF, DYNC1H1, LMTK1, KIF20A, CDK7, RFC3, POLR1E, CSE1L,
EEF1A1, EIF4G1, HNRNPA1, HSPA6, PRPF19, RAVER1, PRPF8, PRPF40A, XPO1, TUBB4B, EEF1B2P3, SART1, CLASP1, TRIM21, TOP2A, KIF11, HNRNPA2B1, NUMA1, HSPA2, RFC1, PFKL, RPRD2, LMNA, GTF2H4, SRP68,
SMARCC2, KIF2C, EIF4A3, TUBB, POLR1A, TUBB2A, ALYREF, SFPQ, PCBP2, VIM, TUBA3E, PRPF6, TCOF1, PSPC1, GCN1, EEF1G, RPS14, RPLP0, OXSR1, PLCB2, DDB1, ALG9
